GO term: telomere maintenance via telomerase
Species: Danio rerio
Database: Gene Ontology annotations
Description: The maintenance of proper telomeric length by the addition of telomeric repeats by telomerase.
Identifier: GO:0007004
Synonyms: telomerase-dependent telomere maintenance
Parent terms: is a RNA-templated DNA biosynthetic process; is a telomere maintenance via telomere lengthening
Aspect: biological process
Evidence codes: IBA biological aspect of ancestor; IEA electronic annotation; ISS sequence or structural similarity

Genes annotated directly (8):
- gar1 (GAR1 ribonucleoprotein): involved in, ISS; IBA
- nop10 (NOP10 ribonucleoprotein homolog (yeast)): involved in, ISS
- rpa1 (replication protein A1): involved in, IBA
- rad50 (RAD50 homolog, double strand break repair protein): involved in, IBA
- hmbox1b (homeobox containing 1 b): involved in, IEA
- acd (ACD shelterin complex subunit and telomerase recruitment factor): involved in, IEA
- nhp2 (NHP2 ribonucleoprotein homolog (yeast)): involved in, ISS
- hmbox1a (homeobox containing 1a): involved in, IEA
